# protein localization to motile cilium

Organism: Rattus norvegicus
Source: Gene Ontology annotations
Aspect: biological process
Evidence codes: IEA electronic annotation; ISO sequence orthology

A process in which a protein is transported to, or maintained in, a location within a motile cilium.

Genes annotated directly (7):
- Cfap53 (cilia and flagella associated protein 53): acts upstream of or within, ISO
- Cfap58 (cilia and flagella associated protein 58): involved in, IEA; ISO
- Dnaaf11 (dynein axonemal assembly factor 11): involved in, ISO
- Dnah11 (dynein, axonemal, heavy chain 11): involved in, ISO
- Efcab7 (EF-hand calcium binding domain 7): involved in, IEA; ISO
- Iqce (IQ motif containing E): involved in, ISO
- Odad4 (outer dynein arm docking complex subunit 4): involved in, IEA; ISO

Identifier: GO:0120229
Parent terms: is a protein localization to cilium
